# bilateral optic nerve hypoplasia

Organism: Xenopus tropicalis
Source: Alliance of Genome Resources disease annotations
Evidence codes: IEA electronic annotation

An optic nerve disease characterized by isolated optic nerve hypoplasia or aplasia that has material basis in heterozygous mutation in the PAX6 gene on chromosome 11p13.

Associated genes (1):
- pax6 (paired box 6): implicated via orthology, IEA based on PAX6 (Hsa)

Identifier: DOID:0111531
Synonyms: familial bilateral optic nerve hypoplasia; ISOLATED OPTIC NERVE HYPOPLASIA; isolated optic nerve hypoplasia/aplasia; ONH
Parent terms: is a autosomal dominant disease; is a septooptic dysplasia; is a optic nerve disease
